Oligo L3-6 OPALIN ENPP6, allen brain
Homo sapiens, Human Reference Atlas ASCT+B tables

Located in: Primary motor cortex
Organ: allen brain
References: Bakken, Trygve E et al. 2021. “Comparative Cellular Analysis of Motor Cortex in Human, Marmoset and Mouse.” Nature 598 (7879): 111–19. https://doi.org/10.1038/s41586-021-03465-8.; https://doi.org/10.1038/s41586-021-03465-8

Gene markers (4):
- ENPP2 (ectonucleotide pyrophosphatase/phosphodiesterase 2)
- LINC01378 (long independently transcribed non-coding RNA 1378)
- MBP (myelin basic protein)
- ST18 (ST18 C2H2C-type zinc finger transcription factor)
